Organism: Homo sapiens
Source: miEAA, miRPathDB KEGG mature

microRNAs (19):
hsa-miR-125a-5p, hsa-miR-125b-1-3p, hsa-miR-146b-3p, hsa-miR-206, hsa-miR-2861, hsa-miR-30a-5p, hsa-miR-3146, hsa-miR-3173-5p, hsa-miR-34a-5p, hsa-miR-4512, hsa-miR-4690-5p, hsa-miR-4752, hsa-miR-574-3p, hsa-miR-591, hsa-miR-602, hsa-miR-613, hsa-miR-615-3p, hsa-miR-628-3p, hsa-miR-6799-3p

microRNA set: Huntington's disease
